Phenotype: chemical compound excretion: increased (isoamylol)
Species: Saccharomyces cerevisiae S288C
Database: Saccharomyces Genome Database phenotype annotations
Parent terms: is a chemical compound excretion: increased

Genes whose perturbation gives this phenotype (2):
- RSP5 (NEDD4 family E3 ubiquitin-protein ligase): reduction of function, classical genetics PMID:16217550
- ILV1 (threonine ammonia-lyase ILV1): reduction of function, classical genetics PMID:35020456
